Curated Gene Ontology annotations of one organism
Evidence codes: ISS sequence or structural similarity

RNA-templated viral transcription (biological process, GO:0039696)
- L (RNA-directed RNA polymerase L): involved in, ISS
- N (Nucleoprotein): involved in, ISS

negative stranded viral RNA replication (biological process, GO:0039689)
- L: involved in, ISS
- N: involved in, ISS

Organism: Mammarenavirus whitewaterense
